hmg-1.2
Caenorhabditis elegans, WormEnrichr library PPI Hubs BioGRID 2018

Set type: interaction partners of the named gene

Genes (9):
C34C12.2, ceh-92, ima-1, lir-1, M151.7, nmy-1, pqn-20, pqn-62, szy-5
